Gene list: GOBP_POSITIVE_REGULATION_OF_MEIOTIC_NUCLEAR_DIVISION
Species: Homo sapiens
Database: MSigDB 2026.2.Hs, GO biological process
Description: positive regulation of meiotic nuclear division
Exact source: GO:0045836

Members (10):
- STRA8 (stimulated by retinoic acid 8)
- NPR2 (natriuretic peptide receptor 2)
- OOEP (oocyte expressed protein)
- REDIC1 (regulator of DNA class I crossover intermediates 1)
- RAD51AP1 (RAD51 associated protein 1)
- PRDM9 (PR/SET domain 9)
- MEIOSIN (meiosis initiator)
- PLCB1 (phospholipase C beta 1)
- NPM2 (nucleophosmin/nucleoplasmin 2)
- SIRT2 (sirtuin 2)
